Gene set: prss2
Organism: Homo sapiens
Source: Harmonizome dataset GeneRIF Biological Term Annotations
Set type: biological term
Association: gene-biological term associations from literature-supported statements describing functions of genes
Measurement: association by literature curation
protease, serine, 2 (trypsin 2). This gene belongs to the trypsin family of serine proteases and encodes anionic trypsinogen. It is part of a cluster of trypsinogen genes that are located within the T cell receptor beta locus. Enzymes of this family cleave peptide bonds that follow lysine or arginine residues. This protein is found at high levels in pancreatic juice and its upregulation is a characteristic feature of pancreatitis. This protein has also been found to activate pro-urokinase in ovarian tumors, suggesting a function in tumor invasion. In addition, this enzyme is able to cleave across the type II collagen triple helix in rheumatoid arthritis synovitis tissue, potentially participating in the degradation of type II collagen-rich cartilage matrix. Alternative splicing results in multiple transcript variants.[provided by RefSeq, Jan 2015] (NCBI Entrez Gene Database, 5645)

Genes (2):
PRSS1, PRSS2
